SARS-CoV-2 Mpro-IN-2
Homo sapiens, Probes & Drugs

Targets (6):
- CASP3 (caspase 3): biochemical pActivity 4.3
- CTSB (cathepsin B): biochemical pActivity 4.3
- CTSF (cathepsin F): biochemical pActivity 4.3
- CTSK (cathepsin K): biochemical pActivity 4.3
- CTSL (cathepsin L): biochemical pActivity 4.3
- REP: biochemical pActivity 9.4
